# G protein-coupled opioid receptor activity

Organism: Canis lupus familiaris
Source: Gene Ontology annotations
Aspect: molecular function
Evidence codes: IEA electronic annotation

Combining with an opioid (any narcotic derived from or resembling opium), and transmitting the signal across the membrane by activating an associated G-protein.

Genes annotated directly: enables, IEA (4):
OPRD1, OPRK1, OPRM1, NPBWR1

Identifier: GO:0004985
Parent terms: is a G protein-coupled receptor activity
Child terms with annotated genes: beta-endorphin receptor activity (1); G protein-coupled enkephalin receptor activity (1); morphine receptor activity (1); dynorphin receptor activity (1)
